# Oral lichen planus

Organism: Homo sapiens
Source: Enrichr library Rare Diseases GeneRIF ARCHS4 Predictions
Set type: genes associated with a disease
Resource: https://www.ncbi.nlm.nih.gov/gene/about-generif

Genes (200):
TMEM127, EMILIN2, MOB3C, STK40, CD163, TLR8, PLEKHM2, ARHGEF2, LCP2, ZC3H12A, ACSL1, ADGRE2, SERPINB2, CD68, EHD1, FTL, HELZ2, AMPD3, PSAP, TYROBP, RIPK1, FOSL2, AP5B1, SOCS1, NIPAL4,
IFIH1, PTGS2, MMP9, TRIP10, TNFRSF1B, SLAMF1, LRP10, ELL, SOD2, PLAUR, PPARD, SIRPA, PLEKHO2, IER3, CEBPB, IRAK2, CCL3, CD274, LILRB1, HCK, MGAT1, TNFRSF14, LGALS9, THEMIS2, SBNO2,
IFI30, UNC93B1, GRINA, RHOG, TYMP, RAB35, LAMP1, ACOD1, C3AR1, SPI1, IL27, CMPK2, TLR2, WDR1, MAN2B1, NFKB2, TNF, SLAMF7, CLCF1, PPP1R18, DRAM1, CTSZ, LILRB2, EFHD2, TNFAIP2,
OGFR, PIK3R5, RELB, CCL3L3, EHD4, CD4, NOD2, CD40, N4BP1, PTPN1, TLN1, MVP, GBP2, PML, MYO9B, ELF4, SIGLEC9, ICAM1, MX2, VASP, MAPKAPK2, GPR84, IL10RA, CXCL16, TMBIM1,
C1QC, NFKB1, MMP14, PILRA, GPR132, MSC, METRNL, TNIP1, GNAI2, GBP1, MMP19, PIM3, CASP5, SQOR, SLC15A3, ZDHHC5, IRF7, NINJ1, SLC43A2, CTSB, NUCB1, DUSP5, CSF1R, LAPTM5, SERPINB8,
GRAMD1A, TOM1, NFKBIE, GRN, FURIN, TRIM25, TRAF1, LAP3, FLVCR2, AQP9, NPL, SLC2A6, CCR1, SECTM1, CREG1, OASL, TCIRG1, NCF2, EHBP1L1, TGFB1, ARAP1, PRKCD, LACTB, TAP1, STAT6,
SOCS3, STX11, BCL3, TICAM1, IL1RN, C5AR1, CCR5, HLA-A, ADORA2A, C1QA, LITAF, LYN, TBC1D2B, ZNFX1, SPHK1, ABCD1, SIGLEC1, LILRB3, IL15RA, CXCL3, RNF19B, ADPRH, ISY1-RAB43, OSCAR, ITGAX,
IL1B, RAB7B, CHMP4B, SPSB1, OAS2, TNFRSF1A, MAP2K3, PIK3AP1, PLEKHO1, FCGRT, IRF5, ARHGAP31, SRC, PARP12, IFIT3, PFKFB3, RAPGEF1, B4GALT5, LILRB4, DHX58, CCRL2, IL4R, TNFAIP8, IFNGR2, PARP10
